# Lipids

Organism: Homo sapiens
Source: Enrichr library PhenGenI Association 2021
Set type: genes mapped to variants associated with a trait
Resource: https://www.ncbi.nlm.nih.gov/gap/phegeni

Genes (358):
MTHFD2P1, MIR125B2, RPUSD4, APOE, KLF12, ABCG8, RPL18P7, ATG4C, USP6NL, ISCA1P3, LINC00964, TOMM40, HNF4G, PLTP, CADM1, MIR4532, RPL12P40, COL27A1, FHIT, SOCS2-AS1, MAGEC2, HMGB1, RGS7, LINC03122, RAMP3,
VN1R70P, AIFM1P1, RFC3, DIP2C, ANKS1B, HECTD2-AS1, RORB, SUGP1, CLNK, LINC00911, HPRT1P2, RPSAP55, RPS15AP34, VDAC1P12, DCHS2, AKAP8P1, TMPRSS2, GLRX3P1, FOXN2, NTAN1, LIPG, LINC00845, PMEPA1, PPEF2, RPL6P14,
UNC45B, EEF1A1P15, MALRD1, KCNA5, TRR-TCT4-1, XRCC4, MTCL1P1, LINC01310, ADAMTS20, MAGEC1, GOT2P1, ATP5MC2P2, MIR1302-1, RNA5SP347, HSPE1P1, MIR4318, MRPS36P5, TMOD1, C5orf63, RNA5SP73, NDUFS5P5, BTG3, RPL26P5, MAIP1, GDI2P1,
RPS3AP18, SLC39A12, PTK7, APLNR, PRDM1, SMNP, PRDM9, LOC100130987, ACTG1P13, PPP1R2C, RPS26P13, SFMBT2, TDRD15, EYA4, RRN3, PPP1R1AP2, CNTN5, CNTN4, SMUG1P1, MEI4, NEIL3, MRPL42, ZMIZ1, RPS26P24, PKHD1,
NAP1L1P1, ATP5MFP3, SPATS2L, AMMECR1L, PDXDC1, DPYD, YIPF5, AVEN, RPL3P3, FADS1, BRMS1L, RASSF8, PTPN11, APOA4, MDGA2, CELSR1, F13A1, RPL30P9, EXOC5, LINC00861, DOCK7, GALC, AGO2, PHKA2, ABCA1,
ICOS, PGBD3P2, RAD1P2, OTOS, CDH11, LOC102724766, LOC400756, CCSER1, SNORD3P3, RPS12P24, MEF2B, TFDP1P1, CELF2-AS1, KC6, LDLR, LINC00111, LINC00673, BMP5, HTR1A, ITPK1, PDE10A, RPL7AP56, TDRKH, PPIAP17, ADAMTS9-AS2,
LDAH, RPL7AP18, GPC5, JAKMIP1, ADORA2B, BTF3P2, EIF4BP1, EFNA5, ADAMTS3, PTPRD, BTF3P9, MRPL2P1, SRIP1, LINC00499, ADGRL2, SREK1, VEGFC, BAZ2B, COL28A1, SMARCA4, KCNIP4, CTXND1, RPL17P45, TRI-AAT12-1, ATG5,
TMEM161A, SOX5, RPL29P29, RNA5SP87, LPL, JUN, ISCA1P1, RPS18P6, RPS14P10, SPNS2, TMEM26, TMEM154, RTN4, LRRC55, MAFB, TRPS1, NOCT, MON1B, MAST4, CD109, USP24, HABP2, FCGR3A, NEK4P1, BCL3,
KCNK2, IGBP1P5, RPSAP20, NTN1, ANXA1, PGBD4P8, NTM, NCAM2, LINC01250, ILF2P2, FCGR2C, C1orf87, EIF4A1P12, RPS27P21, NARS2, RBFOX3, SEZ6L, CSMD1, FRMPD1, GARRE1, KIF2B, CD180, ELK1P1, MIR4719, APOC1,
MRPS5P3, APOA5, IGSF11, GLIS3, NFIA, MLXIPL, SOBP, CELSR2, PER3P1, SMYD2, RPL31P36, SAP130, LINC00348, LOC101929415, RPS14P6, PLXNA4, LETR1, LOC101929710, COL8A1, STOX1, HERPUD1, HMGB3P3, RPS3AP9, TET2, PINX1,
PTMAP8, UBE3AP2, NRXN1, HSPA8P8, HMHB1, SCGN, TIAM1, FBLN5, FRMPD4, RAP1GDS1, LINC00707, CHRAC1, RNA5SP349, VPS13A-AS1, LPCAT4, ZNF780B, LINC01122, HMGB1P32, CDC14C, TRIB1, PRICKLE1, RNU7-51P, C1GALT1, MINK1, ARHGAP16P,
SLC45A1, MIR4275, C21orf91-OT1, LINC00615, STARD13-AS, RPSAP37, POLR1HASP, WTIP, LINC01111, MAGI1, ASB3, TRDN, ZPR1, ENSAP1, DSTNP5, APOB, FAM117B, RBM22P2, LOC102724985, HMGB1P22, LINC00547, PRSS12, RPL18P8, CCSER2, PTPRG,
PEBP4, CASP3, NOS1AP, RPL36P1, EPHA4, PCIF1, TUBB8P10, RPS27P22, DPYD-AS1, CYP2J2, LRRC3B, WDR72, KCNA1, ATF6, ICE1, XRCC6P5, HNRNPA1P57, MEIS3P1, C11orf87, RPL7, PLCL2, CCDC102B, IRF2, NPM1P36, PPP1R21,
GPC1, FTH1P7, MIR4535, LINC00433, MIR4268, MYSM1, TTN, SYT1, GCNT1P2, FLRT2, ONECUT1, VENTXP4, LINC00457, RPL13AP9, IRAK1BP1, JKAMPP1, RPL3P6, LINC00540, EDN3, RPL18P1, MIR4431, SBSPON, PHTF2, IMPDH1P4, GCKR,
PNPLA3, COL12A1, CACNB2, CETP, FBXL17, RPS15AP30, LDHAP3, SGCZ
